MPHOSPH8 (M-phase phosphoprotein 8)
Homo sapiens, TFLink, small- and large-scale evidence

Targets (7):
- ZNF200 (zinc finger protein 200)
- ZNF530 (zinc finger protein 530)
- HERC6 (HECT and RLD domain containing E3 ubiquitin protein ligase family member 6)
- RPS27L (ribosomal protein S27 like)
- DCP1B (decapping mRNA 1B)
- TAP2 (transporter 2, ATP binding cassette subfamily B member)
- BBC3 (BCL2 binding component 3)
